# NONHSAG035715

Organism: Homo sapiens
Source: miEAA, NPInter mature

microRNAs (33):
hsa-miR-106a-3p, hsa-miR-106b-3p, hsa-miR-1197, hsa-miR-130a-3p, hsa-miR-130b-3p, hsa-miR-142-3p, hsa-miR-155-3p, hsa-miR-18b-5p, hsa-miR-19b-1-5p, hsa-miR-20b-3p, hsa-miR-301a-3p, hsa-miR-301b-3p, hsa-miR-302a-3p, hsa-miR-302b-3p, hsa-miR-302d-3p, hsa-miR-302e, hsa-miR-335-3p, hsa-miR-33a-3p, hsa-miR-33b-3p, hsa-miR-3666, hsa-miR-372-3p, hsa-miR-373-3p, hsa-miR-4295, hsa-miR-454-3p, hsa-miR-488-3p,
hsa-miR-490-3p, hsa-miR-520a-5p, hsa-miR-520b-3p, hsa-miR-520c-3p, hsa-miR-520d-5p, hsa-miR-520e-3p, hsa-miR-5590-3p, hsa-miR-708-3p
